CHD7
Homo sapiens, Harmonizome dataset Pathway Commons Protein-Protein Interactions

chromodomain helicase DNA binding protein 7. This gene encodes a protein that contains several helicase family domains. Mutations in this gene have been found in some patients with the CHARGE syndrome. [provided by RefSeq, Jul 2008] (NCBI Entrez Gene Database, 55636)

Link: http://www.ncbi.nlm.nih.gov/gene/55636
Set type: interacting protein
Association: protein-protein associations from low-throughput or high-throughput protein-protein interaction data
Measurement: association by data aggregation

Genes (581):
SRSF3, XRN2, HELLS, PBRM1, BTAF1, EIF4G2, EXOC5, POLD1, EXOC4, CTNNA1, RAD21, PFKM, SNRPB2, SETX, SRSF6, FER, PPP2R1B, BCL7C, SNRNP200, GTF3C2, PRPF19, DCTN2, KHDRBS2, SPTBN1, FEN1,
SRP19, CHD8, EXOC2, CDK1, TAF9, DDX19B, COPS3, HNRNPA1, KIFBP, CCDC158, HTATSF1, MYO15B, NR2C2, UBL4A, EIF5B, TSG101, SFPQ, TUBB4B, BUB1, MLKL, PLK1, PCGF2, EHD1, SMC4, WDR33,
CCT3, RPL19, SHOC2, NUF2, RNF17, TUBB3, EXOC7, PICALM, CDC16, EIF4A1, GNA14, PSMC5, CSNK2B, RUVBL1, BUB3, YWHAZ, PCBP2, SNRNP70, LIMS1, HSP90B1, PARVB, UBE2N, EPPK1, RANBP2, LRRC47,
PSMD3, RPS18, COPA, CLP1, MKI67, PARP4, HSPA12A, ARF4, HNRNPA0, FANCI, HNRNPF, CCT4, HSP90AA1, YWHAQ, COPS5, BLM, SRP68, BCAS2, SALL3, WAPL, SMC2, DNAJA1, TCP1, RPS3, CHERP,
SF3A3, NR2F6, SND1, COPG2, RACGAP1, KPNA1, BZW1, SMC1A, TUBB, PIK3R4, CUL1, WDR5, INTS1, DNM1L, HSPD1, TRIP13, RPS6KA4, SQSTM1, SNRPD3, RPL23A, PAXIP1, NLK, RPL4, RAD18, PSMC2,
SCYL2, ROCK2, RNF2, MRE11, CHD4, NIPBL, PPP1CA, KIF4A, SRSF2, EXOC3, CDK3, RBM15, ZNF638, AURKA, DDX46, CSNK2A1, CSK, PCF11, GTPBP4, SEPTIN9, HLTF, DYNC1LI2, CENPF, KIF2C, INTS3,
SRSF11, PSMC3, FERMT1, ANLN, DHX15, NUDC, DEPDC7, COPG1, USP48, EXOSC10, ATRX, HIRA, YBX3, STAMBPL1, ARID2, NOLC1, SMARCB1, RFC2, YWHAH, SUMO2, UPF2, SRRM2, PSMD12, BABAM1, SF3B4,
RPLP0, TTK, NSUN5, EFTUD2, U2AF1, UBE2M, SLC25A5, DDX42, AFG2A, MLH1, GULP1, MOV10, RBBP7, HNRNPA2B1, RAD50, PAK1, POLR2E, ACTR1A, CCT6A, USP39, RBM39, PHGDH, NUP153, U2SURP, KMT2D,
ATR, RFC4, INTS13, SMARCA5, SNUPN, MAD1L1, UPF1, YY1, IPO9, ZNF326, PABPC1, EPS8L2, NDC80, IK, NSF, NCOR2, CSE1L, BZW2, EIF3G, NUP37, PRPF8, CHD3, RFC3, TUBA4A, HIP1R,
SYNCRIP, KDM1A, PHC2, PDLIM7, EIF2S2, NIBAN2, PARP1, SOX2, PLRG1, TERF2, TUBG1, TRIP12, CDC5L, VIM, TRUB1, TARDBP, DDX1, THOC2, MSH6, TUBB1, TUBGCP2, KHDRBS1, LUC7L2, ARHGEF2, BRIX1,
HBS1L, MBD3, SMARCC2, RPL36, DNAJC13, DMAP1, FHOD1, PDCD6IP, GEMIN4, CPSF2, ZBTB20, OLIG1, NFIC, PUF60, PSMD11, DOCK2, RPL7A, DPF2, HNRNPR, EIF2S1, TRAP1, RPL13, THRAP3, MAP2K2, HNRNPH1,
MORF4L1, TLN1, TOX4, POGZ, EEF1A1, PSMC6, GATAD2A, ANXA7, ANAPC1, SF3B3, SEPTIN7, DYNC1H1, RBBP5, NR2F2, APBB1IP, WDHD1, COPS6, RCOR1, DDX39B, COPB2, GTF3C1, HNRNPC, IPO5, RPL8, PARVA,
PLEC, AP3B1, KIF21A, ARHGEF1, EEFSEC, U2AF2, PSMC1, FYTTD1, NELFB, FASN, KTI12, PRPF40A, SEH1L, RBMX, ENAH, GATAD2B, SEC31B, ACTB, UBE2Q1, XRCC6, SMARCD2, SRSF1, UCHL5, VARS1, HSPA8,
RUVBL2, HDLBP, PAK4, CPSF7, SRSF7, API5, CDK9, AFG2B, CHD1L, PELP1, ABCF3, SUGT1, POLR1C, EXOSC6, CCT2, MAGED2, INTS12, SIRT7, HNRNPA3, MORF4L2, DCTN1, TUFM, DDX19A, EIF3E, NCAPD2,
CCNB1, ORC3, SMCHD1, SMARCC1, KIF11, PWP1, WDR18, KIF27, GTF3C4, EIF4A3, CPSF4, ETV6, EIF3H, ORC2, BRD7, ATM, MTA1, UBC, POLR2A, BUB1B, TWF1, PTBP1, G3BP2, PNN, PSMD13,
TUBGCP3, ACTR2, COPB1, MVP, SF3B2, DDX17, FUBP1, SUPV3L1, STAG1, UBA5, RBM14, NONO, SMN2, SRP54, CDK12, PHC3, VPS33B, ARID1A, DSP, HNRNPK, ADNP, RPL12, DDX41, NBN, ELAVL1,
DOCK1, EIF2S3, XPO6, SRSF5, SMARCAD1, CTCF, BMI1, SEC23B, SPTAN1, FIP1L1, RFC5, TUBA3E, GTF2I, DDX23, PFKP, OXSR1, YWHAE, TBL1XR1, RPS25, DDX39A, HDAC1, PPARG, MYH9, TRIM28, AHNAK,
DDX21, CSTF3, LRWD1, MTA2, RAE1, HNRNPD, SHROOM3, PRKAG1, ACIN1, RPL31, RPL22, GCN1, RPS14, CDKN2AIP, PSMC4, PPP2R1A, EIF3L, CDK2, EXOC1, CCNT1, DDX5, EBNA1BP2, CPSF1, RBM4, CDC73,
CDC23, CAPZA1, TIAL1, LRRC40, SMARCD1, MAP2K7, AURKB, HNRNPM, ZNF546, ERCC6, SMG1, RBM10, CPNE3, CAND1, MED4, DNM2, LDLRAP1, BAZ1A, RTCB, RALY, EIF3I, THOC1, PKP3, SMC3, NACC1,
SF3A1, RPL3, SYMPK, DHX8, NCAPG, SNRNP40, RPS6KB2, RBM45, NELFCD, CBX4, PHC1, PSMD1, ETF1, ILF2, MATR3, HNRNPU, DIDO1, CCT5, CHEK1, GSPT1, DIAPH1, NUP155, HSPB1, DIAPH3, PUM2,
SART1, VRK1, OLA1, CCT8, CTTN, GTF3C3, YWHAB, HNRNPAB, ILK, RIOK1, CPSF3, AQR, IQGAP1, PSMD2, SNW1, SAXO6, KPNA2, PRPF6, MDN1, HSPA5, CNOT1, SF3B1, RING1, TAOK1, ARFGEF2,
ASAP1, FUS, TAF12, EHD4, PKN2, PURA, DDX3X, SRP72, TMPO, DHX9, HDAC2, METTL13, MAP2K3, PRKDC, H1-1, HSP90AB1, ILF3, ARF5, AP1B1, SFN, PCGF6, DRG1, SRRM1, ABCF1, CAPG,
GSDME, SMARCD3, BCLAF1, VASP, SMARCA4, WIZ, CCT7, YTHDC2, NCAPH, POLE, MSH2, PABPN1, BRD8, KPNB1, ARCN1, ACTL6A, RBM17, LMNA, NUCLEOLIN, YWHAG, CSNK2A2, RIF1, CDC27, UNC45A, RPS19,
RANGAP1, CKAP5, ARAP1, SMARCA2, SMARCE1, NCOR1
